# Alpha-mannosidosis, adult form

Organism: Homo sapiens
Source: Orphanet rare diseases and associated genes

Associated genes (1):
- MAN2B1 (mannosidase alpha class 2B member 1): disease-causing germline mutation(s), PMID:19958498

Identifier: ORPHA:309288
Parent terms: is a Alpha-mannosidosis
